Cell type: Myeloid cell, Bone marrow, Melanoma
Species: Homo sapiens
Database: CellMarker 2.0
Cell Ontology: CL:0000763
Papers: Molecular correlates and therapeutic targets in T cell-inflamed versus non-T cell-inflamed tumors across cancer types. Genome medicine 2020 (PMID 33106165)
Tissue: Bone marrow
Condition: Melanoma

Marker genes (1):
- ITGAX (integrin subunit alpha X): review (PMID 33106165)
